Organism: Mus musculus
Source: singleCellBase
Tissue: Liver

Markers, PMID 30500539 (5):
- Ccna2 (cyclin A2)
- Cdk1 (cyclin dependent kinase 1)
- Cenpm (centromere protein M)
- Mki67 (antigen identified by monoclonal antibody Ki 67)
- Top2a (topoisomerase (DNA) II alpha)

Cell type: Proliferating cells, Liver
Papers: Inflammatory Cytokine TNFalpha Promotes the Expansion of Primary Hepatocytes in 3D Culture
